Compounds and their targets, Probes & Drugs
Organism: Homo sapiens

PD191474: SCN9A (biochemical pActivity 5.0)
PD191475: SCN9A (biochemical pActivity 5.0)
PD190140: SCN9A (biochemical pActivity 5.01)
PD190336: SCN9A (biochemical pActivity 5.01; cellular pActivity 5.01)
PD190316: SCN9A (biochemical pActivity 5.02)
PD191472: SCN9A (biochemical pActivity 5.02)
PD192200: SCN9A (biochemical pActivity 5.02; cellular pActivity 5.02)
PD190618: SCN9A (biochemical pActivity 5.03)
PD191888: SCN9A (biochemical pActivity 5.03); SCN1A (biochemical pActivity 4.59); SCN5A (biochemical pActivity 4.48)
PD191815: SCN9A (biochemical pActivity 5.03; cellular pActivity 5.03); SCN5A (biochemical pActivity 4.89; cellular pActivity 4.89)
PD191142: SCN9A (biochemical pActivity 5.04)
PD191361: SCN9A (biochemical pActivity 5.04)
PD191471: SCN9A (biochemical pActivity 5.04)
PD190525: SCN9A (biochemical pActivity 5.04; cellular pActivity 5.24)
PD190855: SCN9A (biochemical pActivity 5.05)
PD191254: SCN9A (biochemical pActivity 5.05)
PD192213: SCN9A (biochemical pActivity 5.05; cellular pActivity 5.05)
PD191126: SCN9A (biochemical pActivity 5.06)
PD190279: SCN9A (biochemical pActivity 5.06; cellular pActivity 5.06)
PD191816: SCN9A (biochemical pActivity 5.06; cellular pActivity 5.06)
PD190853: SCN9A (biochemical pActivity 5.07)
PD190058: SCN9A (biochemical pActivity 5.09; cellular pActivity 5.09)
PD190047: SCN9A (biochemical pActivity 5.0; cellular pActivity 5.0)
PD191470: SCN9A (biochemical pActivity 5.11)
PD190151: SCN9A (biochemical pActivity 5.11; cellular pActivity 5.11)
PD192386: SCN9A (biochemical pActivity 5.11; cellular pActivity 5.11)
PD190356: SCN9A (biochemical pActivity 5.12)
PD189586: SCN9A (biochemical pActivity 5.12; cellular pActivity 5.12)
PD191768: SCN9A (biochemical pActivity 5.12; cellular pActivity 5.12)
PD191011: SCN9A (biochemical pActivity 5.13)
PD189599: SCN9A (biochemical pActivity 5.13; cellular pActivity 5.13)
PD190085: SCN9A (biochemical pActivity 5.13; cellular pActivity 5.13)
PD190353: SCN9A (biochemical pActivity 5.14)
PD191481: SCN9A (biochemical pActivity 5.14)
PD191482: SCN9A (biochemical pActivity 5.14)
PD190294: SCN9A (biochemical pActivity 5.14; cellular pActivity 5.14)
PD191372: SCN9A (biochemical pActivity 5.15)
PD190727: SCN9A (biochemical pActivity 5.16)
PD191130: SCN9A (biochemical pActivity 5.16)
PD189972: SCN9A (biochemical pActivity 5.16; cellular pActivity 5.16)
